microRNA set: Klc1
Species: Mus musculus
Database: miEAA, miRTarBase mature

microRNAs (13):
mmu-miR-103-3p, mmu-miR-107-3p, mmu-miR-15a-5p, mmu-miR-15b-5p, mmu-miR-16-5p, mmu-miR-1906, mmu-miR-1907, mmu-miR-195a-5p, mmu-miR-214-3p, mmu-miR-322-5p, mmu-miR-497a-5p, mmu-miR-761, mmu-miR-764-5p
